# Neurofibrillary degeneration (morphologic abnormality)

Organism: Homo sapiens
Source: Enrichr library DisGeNET
Set type: genes associated with a disease
Resource: https://www.disgenet.org

Genes (15):
MAPT TREM2 PRNP PSEN2 ABCA7 VPS13C ITM2B APOE NPC2 APP PLA2G6 PSEN1 TOMM40 SORL1 NPC1
